Organism: Homo sapiens
Source: Enrichr library Orphanet Augmented 2021
Set type: genes associated with a disease
Resource: http://www.orphadata.org/

Genes (100):
- LY6G6C (lymphocyte antigen 6 family member G6C)
- KRT10 (keratin 10)
- GPR87 (G protein-coupled receptor 87)
- FAM25C (family with sequence similarity 25 member C)
- KRT14 (keratin 14)
- KLK14 (kallikrein related peptidase 14)
- KPRP (keratinocyte proline rich protein)
- LIPK (lipase family member K)
- PKP3 (plakophilin 3)
- PPP1R13L (protein phosphatase 1 regulatory subunit 13 like)
- TGM1 (transglutaminase 1)
- EVPL (envoplakin)
- CALML5 (calmodulin like 5)
- PSORS1C2 (psoriasis susceptibility 1 candidate 2)
- CDC42BPG (CDC42 binding protein kinase gamma)
- LCE1E (late cornified envelope 1E)
- WFDC5 (WAP four-disulfide core domain 5)
- GRHL3 (grainyhead like transcription factor 3)
- SPRR2B (small proline rich protein 2B)
- ABCA12 (ATP binding cassette subfamily A member 12)
- GJB4 (gap junction protein beta 4)
- IL36RN (interleukin 36 receptor antagonist)
- KRT16 (keratin 16)
- KLK8 (kallikrein related peptidase 8)
- LCE1B (late cornified envelope 1B)
- SPRR2D (small proline rich protein 2D)
- SP6 (Sp6 transcription factor)
- TNK1 (tyrosine kinase non receptor 1)
- ALDH3B2 (aldehyde dehydrogenase 3 family member B2)
- SPRR1B (small proline rich protein 1B)
- KLK9 (kallikrein related peptidase 9)
- KRT75 (keratin 75)
- TINCR (TINCR ubiquitin domain containing)
- KRT6B (keratin 6B)
- GJB5 (gap junction protein beta 5)
- IVL (involucrin)
- SPRR2A (small proline rich protein 2A)
- CDSN (corneodesmosin)
- CRYBG2 (crystallin beta-gamma domain containing 2)
- LCE1C (late cornified envelope 1C)
- LY6D (lymphocyte antigen 6 family member D)
- CALML3 (calmodulin like 3)
- PGLYRP3 (peptidoglycan recognition protein 3)
- S100A2 (S100 calcium binding protein A2)
- SERPINB5 (serpin family B member 5)
- KLK5 (kallikrein related peptidase 5)
- FAM25A (family with sequence similarity 25 member A)
- SOX15 (SRY-box transcription factor 15)
- KRT78 (keratin 78)
- SLC39A2 (solute carrier family 39 member 2)
- FGFBP1 (fibroblast growth factor binding protein 1)
- IGFL1 (IGF like family member 1)
- RNF225 (ring finger protein 225)
- EFNA3 (ephrin A3)
- ADGRF4 (adhesion G protein-coupled receptor F4)
- SERPINB12 (serpin family B member 12)
- LCE2B (late cornified envelope 2B)
- SPRR1A (small proline rich protein 1A)
- GJB3 (gap junction protein beta 3)
- SLURP1 (secreted LY6/PLAUR domain containing 1)
- CRCT1 (cysteine rich C-terminal 1)
- RNF39 (ring finger protein 39)
- LCE6A (late cornified envelope 6A)
- SFN (stratifin)
- IL38 (interleukin 38)
- FOXN1 (forkhead box N1)
- TRIM29 (tripartite motif containing 29)
- LCE3D (late cornified envelope 3D)
- KRT6C (keratin 6C)
- KRT6A (keratin 6A)
- RHOV (ras homolog family member V)
- SDR9C7 (short chain dehydrogenase/reductase family 9C member 7)
- PLEKHN1 (pleckstrin homology domain containing N1)
- KRTDAP (keratinocyte differentiation associated protein)
- SPRR2G (small proline rich protein 2G)
- LCE2C (late cornified envelope 2C)
- LYPD3 (LY6/PLAUR domain containing 3)
- RAET1L (retinoic acid early transcript 1L)
- LCE3E (late cornified envelope 3E)
- RNASE7 (ribonuclease A family member 7)
- LCE1F (late cornified envelope 1F)
- ALOXE3 (arachidonate epidermal lipoxygenase 3)
- CNFN (cornifelin)
- SBSN (suprabasin)
- S100A7 (S100 calcium binding protein A7)
- KRT5 (keratin 5)
- ALOX12B (arachidonate 12-lipoxygenase, 12R type)
- FAM25BP (family with sequence similarity 25 member B, pseudogene)
- SPRR2E (small proline rich protein 2E)
- SPRR4 (small proline rich protein 4)
- LCE2D (late cornified envelope 2D)
- LGALS7 (galectin 7)
- KPLCE (KPRP N-terminal and LCE C-terminal like protein)
- LCE1A (late cornified envelope 1A)
- SULT2B1 (sulfotransferase family 2B member 1)
- TMEM79 (transmembrane protein 79)
- CYSRT1 (cysteine rich tail 1)
- LGALS7B (galectin 7B)
- BPIFC (BPI fold containing family C)
- LORICRIN (loricrin cornified envelope precursor protein)

Set: Self-improving collodion baby ORPHA:281122
